# AMISELIMOD HYDROCHLORIDE

Organism: Homo sapiens
Source: DGIdb

Targets (5):
- S1PR2 (sphingosine-1-phosphate receptor 2): modulator; ChEMBL
- S1PR5 (sphingosine-1-phosphate receptor 5): modulator; ChEMBL
- S1PR3 (sphingosine-1-phosphate receptor 3): modulator; ChEMBL
- S1PR4 (sphingosine-1-phosphate receptor 4): modulator; ChEMBL
- S1PR1 (sphingosine-1-phosphate receptor 1): modulator; ChEMBL
